Organism: Homo sapiens
Source: DIANA-TarBase v9 (part 3 of 4)

Targets supported by HITS-CLIP, PAR-CLIP, continued:
DTNA, DTWD1, DUSP14, DUSP16, DUSP18, DUSP3, DUSP6, DUSP8, DVL2, DVL3, DYNC1LI2, DYNLL2, DYNLRB1, DYRK1A, DYRK2, E2F5, E2F6, E2F7, E2F8, EAF1, EAPP, ECD, ECE1, ECHS1, ECPAS,
ECT2, EDC3, EDEM1, EDEM3, EDNRB, EDRF1, EEF2, EEF2K, EFR3A, EFS, EFTUD2, EGLN1, EGR3, EHBP1, EHD2, EHD3, EHF, EHMT1, EI24, EID2B, EIF2AK1, EIF2AK4, EIF2B4, EIF2S1, EIF2S3,
EIF3A, EIF3B, EIF3E, EIF3F, EIF3I, EIF3J, EIF3M, EIF4A2, EIF4B, EIF4E2, EIF4E3, EIF4EBP2, EIF4G1, EIF4G3, EIF4H, EIF5, EIF5B, ELAC2, ELAPOR1, ELAVL1, ELAVL2, ELF1, ELF4, ELFN2, ELK1,
ELL, ELMOD2, ELOA, ELOVL1, ELOVL5, ELOVL6, ELP1, EMB, EMD, EMG1, EML4, EMP1, EMP3, ENAH, ENC1, ENDOD1, ENO1, ENO2, ENPP2, ENPP4, ENSG00000241489, ENSG00000258881, ENSG00000270299, ENSG00000285382, ENTPD1,
ENTPD4, ENTPD5, EP300, EP400, EPB41L2, EPB41L4B, EPC2, EPDR1, EPG5, EPHA7, EPHB4, EPS15, EPS8, ERAP1, ERBB2, ERBB3, ERBIN, ERC1, ERC2, ERCC3, ERCC4, ERF, ERG28, ERGIC1, ERGIC2,
ERH, ERI3, ERLIN2, ERMP1, ERO1B, ERP44, ESPL1, ESR1, ESRP1, ESYT1, ESYT2, ETAA1, ETF1, ETFDH, ETNK1, ETV3, ETV5, ETV6, EVI5, EWSR1, EXOC5, EXOC8, EXOSC5, EXOSC6, EXT2,
EXTL3, EYA1, EYA3, EYA4, EZH1, EZH2, EZR, F11R, F2RL1, FADS1, FADS2, FAF1, FAF2, FAM114A1, FAM117A, FAM135A, FAM13B, FAM168A, FAM168B, FAM169A, FAM171A1, FAM193B, FAM204A, FAM20B, FAM219B,
FAM222B, FAM228B, FAM234B, FAM241A, FAM50B, FAM8A1, FAM91A1, FANCD2, FAR1, FARP2, FASN, FASTKD4, FAT1, FAU, FBLIM1, FBN1, FBRS, FBRSL1, FBXL4, FBXL7, FBXO10, FBXO21, FBXO28, FBXO3, FBXO30,
FBXO41, FBXO45, FBXO46, FBXO7, FBXO8, FBXW11, FBXW2, FBXW7, FCF1, FCHO1, FCHO2, FDFT1, FDX1, FECH, FEM1C, FERRY3, FGD4, FGFBP3, FGFR1OP2, FHIP2A, FHIP2B, FITM2, FKBP10, FKBP1A, FKBP1B,
FKBP3, FKBP7, FKTN, FLAD1, FLNA, FLNB, FLNC, FLOT2, FLRT3, FMNL3, FNBP1, FNBP1L, FNBP4, FNIP1, FOXA1, FOXI3, FOXJ2, FOXM1, FOXN3, FOXO1, FOXP1, FOXP2, FRAT2, FREM2, FREM3,
FRK, FRY, FRYL, FSCN1, FSD1, FSD1L, FSTL1, FSTL5, FUBP1, FUBP3, FUCA2, FYN, FYRD1, FYTTD1, FZD3, FZD5, FZD7, G2E3, G3BP2, G6PC3, G6PD, GABARAPL2, GABBR1, GABPB1, GABRB3,
GABRG3, GALNT1, GALNT3, GALNT7, GANAB, GAPVD1, GAS2L3, GATA2, GATAD2B, GBF1, GBP2, GCC2, GCH1, GCLM, GCNT2, GCNT4, GDAP1, GDAP2, GDE1, GDF11, GDI1, GEMIN4, GEN1, GFER, GFM1,
GGA2, GGA3, GID4, GID8, GIGYF1, GIGYF2, GINS1, GJA1, GJC1, GK5, GLB1, GLCE, GLE1, GLI2, GLOD4, GLRX2, GMEB2, GMFB, GNA13, GNAI1, GNAI2, GNAI3, GNAQ, GNAZ, GNB1,
GNB4, GNB5, GNE, GNG12, GNL1, GNL2, GNL3L, GNPAT, GNPDA1, GNPDA2, GNPNAT1, GNPTAB, GOLGA1, GOLGA2, GOLGA7, GOLGA8A, GOLPH3, GORASP2, GOSR1, GOT2, GPAA1, GPATCH11, GPATCH2L, GPATCH3, GPATCH8,
GPBP1, GPCPD1, GPHN, GPI, GPR107, GPR137C, GPR156, GPR157, GPR158, GPR176, GPR180, GPR37, GPRC5A, GPRC5B, GPRIN3, GPS1, GPT2, GRAMD1A, GRB2, GRHL2, GRID2IP, GRK3, GRN, GRSF1, GSDME,
GSKIP, GSN, GSPT2, GSTCD, GTF2A1, GTF2E1, GTF2H3, GTF3C1, GTF3C2, GTPBP4, GUCD1, GUCY1A1, GYG1, GYS1, H1-0, H2BC14, H2BC17, H6PD, HABP4, HACE1, HAPSTR1, HARS1, HAUS3, HAUS5, HBEGF,
HCFC2, HCLS1, HCN4, HDAC1, HDAC3, HDAC5, HDIP1, HDLBP, HEATR5A, HECA, HECTD2, HECTD4, HELZ, HERC1, HERC4, HERC5, HEXIM1, HGF, HIC2, HIP1, HIPK1, HIPK2, HIPK3, HIRA, HIVEP2,
HIVEP3, HK1, HLCS, HMBOX1, HMCES, HMG20A, HMG20B, HMGA1, HMGB1, HMGN4, HMOX2, HNRNPA0, HNRNPA1, HNRNPA2B1, HNRNPDL, HNRNPL, HNRNPLL, HNRNPM, HNRNPR, HNRNPUL1, HNRNPUL2, HOOK1, HOOK3, HOXC13, HP1BP3,
HPS3, HPS5, HR, HRH3, HS2ST1, HS3ST1, HS3ST3B1, HS6ST2, HSDL1, HSP90AB1, HSP90B1, HSPA13, HSPA4L, HSPG2, HSPH1, HTATIP2, HTR2C, HUWE1, HYAL3, HYCC2, HYOU1, IARS1, IARS2, IBTK, ICAM5,
ICE1, ID2, IDE, IDH1, IDH2, IDI1, IER3IP1, IFFO2, IFIT1, IFNAR2, IFRD2, IGBP1, IGF1R, IGF2BP2, IGFBP4, IGSF10, IGSF3, IGSF9, IKBKB, IKZF2, IKZF3, IKZF4, IKZF5, IL13RA1, IL17RB,
IL17RD, IL1R1, IL2RB, IL6R, ILF2, ILF3, ILK, ILRUN, IMP3, INAFM2, ING3, ING5, INHBB, INIP, INO80, INO80D, INPP5A, INPP5B, INPP5E, INPP5F, INPP5K, INSR, INTS14, INTS15, INTS2,
INTS3, INTS5, INTS6, INTS9, INTU, IP6K2, IPO5, IPO7, IPO8, IPO9, IPPK, IQGAP1, IQGAP2, IQSEC1, IQSEC2, IRAK1, IRF2, IRF2BP2, IRF3, IRF4, IRGQ, IRS1, IRX3, ISCU, ISG20L2,
ISOC1, ITCH, ITGA5, ITGAV, ITM2C, ITPK1, ITPR1, ITPR2, ITPR3, ITPRID2, ITSN1, ITSN2, JADE1, JADE2, JADE3, JAGN1, JARID2, JAZF1, JMY, JOSD1, JPH1, JPT2, KANK1, KANK2, KANSL1,
KANSL1L, KANSL2, KARS1, KAT6A, KAT6B, KAT7, KAT8, KBTBD3, KBTBD6, KBTBD8, KCNH5, KCNH8, KCNJ2, KCNMA1, KCNN2, KCTD10, KCTD12, KCTD20, KDELR1, KDM1B, KDM3A, KDM4C, KDM5A, KDM5B, KDM6B,
KDM7A, KHDC4, KIAA0232, KIAA0319L, KIAA0513, KIAA1586, KIAA1671, KIAA2013, KICS2, KIF11, KIF13A, KIF14, KIF18B, KIF1A, KIF1B, KIF1C, KIF2C, KIF3A, KIF3B, KIF5A, KIF5B, KIF5C, KITLG, KLC4, KLF11,
KLF12, KLF3, KLF5, KLF8, KLF9, KLHDC10, KLHL11, KLHL12, KLHL14, KLHL2, KLHL20, KLHL21, KLHL24, KLHL3, KLHL36, KLHL8, KLHL9, KMT2A, KMT2D, KMT5B, KMT5C, KNL1, KNSTRN, KNTC1, KPNA1,
KPNA3, KPNA5, KPNA6, KPNB1, KRAS, KRIT1, KRR1, KRT19, KRT8, KTN1, KYNU, L1CAM, L3MBTL3, LAMC1, LAMP1, LAMP2, LAMP3, LAMP5, LANCL2, LAP3, LARP1, LARP1B, LARP4B, LARP7, LARS1,
LARS2, LATS1, LATS2, LBR, LCLAT1, LCMT1, LCOR, LDB1, LDB2, LDHA, LDLRAP1, LEMD3, LGALS3, LGALS8, LGALSL, LGMN, LGR4, LHFPL2, LIFR, LIMA1, LIMCH1, LIN52, LIN7B, LIN7C, LLGL2,
LLPH, LMAN2L, LMBR1, LMBR1L, LMBRD1, LMBRD2, LMO3, LMO4, LMTK2, LNX2, LOC128125816, LOC128125822, LONRF1, LPGAT1, LRATD2, LRCH3, LRIF1, LRIG1, LRIG3, LRP1, LRP10, LRP12, LRP8, LRRC47, LRRC57,
LRRC58, LRRC59, LRRC8A, LRRC8D, LRRFIP1, LRRN1, LSM12, LSM14A, LSM3, LSM8, LTA4H, LTBR, LTN1, LUC7L2, LUZP1, LXN, LYN, LYPD6, LYPLA1, LYPLA2, LYRM7, LYSMD3, LYST, LZIC, MACF1,
MACIR, MAD2L1BP, MADD, MAF1, MAFG, MAL2, MALSU1, MAML1, MAN1A2, MAN1C1, MAN2A2, MAN2B1, MANBA, MANEA, MANSC1, MAP1LC3B, MAP2K1, MAP2K2, MAP2K3, MAP2K6, MAP3K1, MAP3K13, MAP3K14, MAP3K3, MAP3K7,
MAP4K2, MAP4K5, MAPK13, MAPK1IP1L, MAPK6, MAPK7, MAPK8, MAPK8IP1, MAPK8IP2, MAPKAP1, MAPKBP1, MAPRE2, MAPRE3, MAPT, MARCHF5, MARCHF8, MARCKS, MARCKSL1, MARF1, MARK1, MARK2, MARS1, MARS2, MARVELD2, MAST1,
MAST3, MASTL, MAT2A, MAT2B, MATCAP1, MATCAP2, MATN3, MAU2, MAVS, MBD1, MBD4, MBD5, MBD6, MBIP, MBLAC2, MBNL1, MBNL2, MBNL3, MBOAT1, MBOAT2, MBOAT7, MBP, MBTPS1, MCC, MCFD2,
MCL1, MCM2, MCM3, MCM4, MCM7, MCMBP, MCU, MDH2, MDM4, MDN1, ME2, MEAF6, MED1, MED12L, MED13L, MED14, MED16, MED17, MED23, MED28, MED31, MED6, MED7, MEF2A, MEF2C,
MEGF8, MEGF9, MEMO1, MEN1, MESP1, MEST, MET, METRNL, METTL14, METTL16, METTL3, MEX3A, MEX3C, MFAP3L, MFF, MFN1, MFN2, MGA, MGAT1, MGAT2, MGAT3, MGAT4A, MGAT5, MICA, MICB,
MICU3, MID1, MIDEAS, MIEF1, MIGA1, MIGA2, MINDY2, MIOS, MKKS, MKLN1, MKRN2, MKS1, MKX, MLLT1, MLLT3, MLLT6, MLXIP, MMP14, MMRN2, MMS22L, MOB3A, MOB3C, MOCS3, MON1B, MORF4L1,
MOSPD2, MPHOSPH10, MPHOSPH8, MPRIP, MPV17, MPZL2, MPZL3, MRI1, MRM3, MROH1, MRPL10, MRPL13, MRPL15, MRPL17, MRPL20, MRPL3, MRPL35, MRPL42, MRPS16, MRPS30, MRPS33, MRPS35, MRPS5, MRS2, MRTFB,
MSANTD4, MSH2, MSH6, MSI2, MSL1, MSL2, MSMO1, MTA2, MTA3, MTCL3, MTF2, MTFR2, MTIF3, MTLN, MTMR2, MTMR3, MTMR9, MTPN, MTR, MTSS2, MTX3, MUC3A, MVB12B, MXI1, MYC,
MYCBP, MYCBP2, MYH9, MYL12A, MYLK, MYNN, MYO19, MYO1D, MYO1E, MYO3A, MYO5A, MYO5B, MYO6, MYO9A, MYSM1, MYT1L, N4BP2, NAA15, NAA16, NAA25, NAA30, NAB1, NAB2, NACC1, NACC2,
NADK, NAGK, NAGPA, NANOS1, NAP1L4, NAP1L5, NAPB, NAPEPLD, NARF, NARS2, NBAS, NBEAL1, NBEAL2, NBPF15, NCAPD3, NCAPG2, NCBP2, NCK2, NCLN, NCOA1, NCOA4, NCOA6, NCOA7, NCOR1, NCS1,
NDFIP1, NDFIP2, NDRG1, NDUFA10, NDUFA6, NDUFA9, NDUFB11, NDUFB2, NDUFB5, NDUFB9, NEDD1, NEDD4L, NEIL3, NEK6, NEK7, NEK9, NELFB, NELFE, NEMF, NEO1, NET1, NEUROG2, NEXMIF, NF1, NF2,
NFATC3, NFE2L1, NFE2L2, NFIA, NFIB, NFIX, NFKB1, NFX1, NFYA, NGLY1, NHERF1, NHLH1, NHLRC3, NHS, NHSL1, NHSL3, NIN, NIPA2, NIPBL, NIPSNAP2, NIPSNAP3A, NISCH, NIT1, NKAP, NKAPD1,
NKD1, NKRF, NKTR, NKX3-1, NLE1, NLGN2, NLK, NLN, NME6, NNT, NOC3L, NOL4L, NOP58, NOP9, NOSIP, NOTCH1, NOTCH2, NOTCH3, NPAS2, NPC1, NPHP3, NPLOC4, NPM1, NPTX1, NR1D2,
NR2C1, NR2C2, NR4A2, NRAS, NRBF2, NRBP1, NRIP1, NRM, NRP2, NRROS, NSA2, NSD1, NSD2, NSD3, NSDHL, NSFL1C, NSL1, NSMAF, NSMF, NSUN3, NSUN5, NT5C1B-RDH14, NT5C2, NTRK2, NUCKS1,
NUDCD2, NUDT16, NUDT19, NUDT3, NUMB, NUMBL, NUP107, NUP133, NUP153, NUP155, NUP160, NUP188, NUP205, NUP35, NUP58, NUP88, NUP93, NUP98, NUSAP1, NXF1, OAS2, OAZ2, OBI1, OCIAD1, ODF2,
OGA, OGFOD1, OGFRL1, OLA1, ONECUT2, ORC6, ORMDL3, OSBP, OSBPL11, OSBPL3, OSBPL5, OSBPL8, OSBPL9, OSGIN2, OTUB1, OTUD1, OTUD7B, OTX1, OXA1L, OXR1, OXSR1, P4HB, PA2G4, PABIR2, PABPC1,
PABPC4L, PACRGL, PACS2, PAF1, PAFAH1B1, PAK2, PALB2, PALLD, PALM2AKAP2, PALS1, PAM, PAN3, PANK1, PANK4, PANX2, PAPOLA, PAPOLG, PARG, PARP14, PARP6, PARS2, PAWR, PAX6, PAXBP1, PBDC1,
PBRM1, PBX1, PBX3, PCBP1, PCBP2, PCCB, PCDH7, PCDHA9, PCDHAC1, PCDHB11, PCDHB4, PCDHB9, PCDHGA4, PCGF1, PCGF3, PCID2, PCMTD1, PCNP, PCNX3, PCNX4, PCSK7, PCYT1A, PDCD10, PDCD1LG2, PDCD2,
PDCD5, PDCD6IP, PDE10A, PDE12, PDE4A, PDE4B, PDE4D, PDE5A, PDE7A, PDE8A, PDGFA, PDGFB, PDGFRA, PDHB, PDIA4, PDIA6, PDK1, PDK3, PDPR, PDRG1, PDSS2, PDXK, PDZD8, PEA15, PEDS1-UBE2V1,
PEG10, PELO, PER2, PER3, PERP, PES1, PEX11B, PEX13, PEX26, PEX5, PEX5L, PEX6, PFAS, PFKFB3, PFKFB4, PGAM5, PGAP1, PGBD1, PGBD4, PGGT1B, PGK1, PGLS, PHACTR4, PHAX, PHC2,
PHF11, PHF12, PHF19, PHF2, PHF20, PHF23, PHF3, PHF6, PHGDH, PHLDB2, PHRF1, PIAS2, PIAS3, PIBF1, PICALM, PIGA, PIGG, PIGM, PIGN, PIGU, PIGX, PIK3AP1, PIK3C3, PIK3CA, PIK3R3,
PIKFYVE, PINK1, PINX1, PIP5K1A, PITHD1, PITRM1, PJA2, PKD1, PKIA, PKM, PKNOX1, PKP1, PKP4, PLA2G4A, PLAA, PLAGL2, PLCG1, PLEKHA1, PLEKHA2, PLEKHA8, PLEKHF2, PLEKHM1, PLEKHM2, PLK4, PLRG1,
PLS1, PLS3, PLSCR4, PLXNB1, PLXNC1, PLXND1, PM20D2, PMAIP1, PNISR, PNN, PNP, PNPO, POC1B-GALNT4, PODXL, POFUT1, POGLUT3, POGZ, POLD2, POLE, POLE3, POLQ, POLR2B, POLR2E, POLR3A, POLRMT,
POM121, POMGNT1, POMK, POPDC1, POSTN, POU2F1, PPA1, PPAN-P2RY11, PPARA, PPARD, PPAT, PPIB, PPIF, PPIG, PPIP5K2, PPM1A, PPM1D, PPM1L, PPP1CB, PPP1R10, PPP1R12A, PPP1R18, PPP1R2, PPP1R3B, PPP1R9A,
PPP1R9B, PPP2CA, PPP2R1A, PPP2R2A, PPP2R3A, PPP2R5C, PPP2R5E, PPP3R1, PPP4R1, PPP4R2, PPP6C, PPP6R2, PPP6R3, PPRC1, PPTC7, PRC1, PRCP, PRDM1, PRDM10, PRDM2, PRDM6, PRDX1, PRDX2, PRDX3, PRDX6,
PREPL, PRIMPOL, PRKAA1, PRKAB2, PRKACA, PRKAG2, PRKAR1A, PRKAR2A, PRKAR2B, PRKCB, PRKD3, PRMT1, PRMT2IP, PRMT5, PRMT9, PROSER1, PROSER3, PRP4K, PRPF19, PRPF3, PRPF38B, PRPF39, PRPF4, PRR11, PRR12,
PRRC1, PRRC2C, PRSS8, PRUNE1, PRUNE2, PSEN1, PSIP1, PSMA1, PSMA2, PSMA4, PSMA7, PSMB2, PSMB7, PSMC2, PSMD10, PSMD14, PSMD7, PSME3, PSMF1, PSPH, PTBP1, PTBP2, PTBP3, PTCH1, PTDSS1,
PTGR1, PTGR3, PTGS2, PTK2, PTK2B, PTK7, PTOV1, PTP4A2, PTPA, PTPDC1, PTPN1, PTPN11, PTPN13, PTPN14, PTPN18, PTPN23, PTPN3, PTPN5, PTPRD, PTPRE, PTPRF, PTPRU, PTTG1IP, PUM1, PUM2,
PURB, PUS7L, PVR, PWWP2A, PWWP3A, PXK, PXN, PYGO2, QNG1, QSER1, QSOX2, RAB10, RAB11FIP3, RAB21, RAB23, RAB30, RAB31, RAB35, RAB39B, RAB40C, RAB5B, RAB7A, RAB8A, RABEP1, RABGAP1,
RABIF, RACGAP1, RACK1, RAD1, RAD17, RAD18, RAD21, RAD23A, RAD23B, RAD51D, RAF1, RAI1, RALGPS1, RALGPS2, RALYL, RAMAC, RAN, RANBP10, RANBP2, RANBP6, RANGAP1, RAP1B, RAP2B, RAP2C, RAPGEF1,
RAPGEF6, RAPH1, RARA, RASA1, RASGRF2, RASL11B, RASSF2, RASSF5, RASSF7, RASSF8, RB1CC1, RBAK, RBBP4, RBBP5, RBBP9, RBFOX2, RBM12, RBM12B, RBM14, RBM15, RBM15B, RBM18, RBM23, RBM24, RBM26,
RBM27, RBM3, RBM33, RBM39, RBM4, RBM5, RBM8A, RBMS1, RBMS2, RBMXL1, RBPJ, RC3H1, RC3H2, RCC2, RCHY1, RCSD1, RDX, RECQL, REEP1, REL, RELA, RELL1, REPIN1, RER1, RETREG3,
REV1, REXO1, RFK, RFWD3, RFX3, RFX5, RFX7, RFXAP, RGL1, RGMA, RGP1, RGS17, RGS3, RHOA, RHOB, RHOG, RIC8B, RICTOR, RIF1, RIMBP2, RIMOC1, RIMS3, RIN2, RIT1, RLF,
RLIM, RMND5A, RMND5B, RNASEH2A, RNASEH2B, RNF11, RNF114, RNF123, RNF125, RNF128, RNF130, RNF139, RNF141, RNF145, RNF150, RNF167, RNF168, RNF169, RNF185, RNF19A, RNF213, RNF214, RNF216, RNF217, RNF24,
RNF25, RNF31, RNF4, RNF41, RNF44, RNFT2, RNMT, ROMO1, RORA, RORC, RPA1, RPA2, RPF2, RPL11, RPL13, RPL13A, RPL14, RPL18A, RPL19, RPL37, RPL4, RPL5, RPN1, RPP14, RPP40,
RPRD1A, RPS14, RPS15A, RPS20, RPS23, RPS27A, RPS6, RPS6KA3, RPS6KA5, RPTOR, RPUSD3, RRAGA, RRAS, RREB1, RRM1, RRM2B, RRP15, RSBN1, RSBN1L, RSF1, RSL24D1, RSPRY1, RSRC2, RSRP1, RSU1,
RTCB, RTF1, RTL10, RTN4RL2, RTP4, RUNX3, RUSC1, RUVBL1, RWDD1, RXRA, S100A4, S100PBP, SACK1B, SACK1D, SACK1G, SACM1L, SALL1, SALL4, SAMD1, SAMD8, SAP18, SAR1A, SAR1B, SARAF, SART3,
SASH1, SAT1, SBNO1, SBNO2, SC5D, SCAF11, SCAF8, SCAI, SCAMP1, SCAMP3, SCAMP5, SCARB2, SCCPDH, SCFD1, SCLY, SCML1, SCML2, SCN2A, SCN5A, SCRN1, SCYL1, SCYL2, SDAD1, SDHAF2, SDHC,
SDK2, SEC11A, SEC14L1, SEC22A, SEC22B, SEC23A, SEC23IP, SEC24C, SEC61A1, SEC61B, SEC62, SECISBP2, SEH1L, SEL1L, SELENOF, SELENOI, SELENON, SEMA3C, SEMA4A, SEMA4F, SEMA4G, SEMA6A, SENP1, SENP3, SENP5,
SENP6, SEPSECS, SEPTIN11, SEPTIN3, SEPTIN6, SERPINB9, SERTAD3, SESN3, SET, SETD1A, SETD2, SETD3, SETD5, SETD7, SETX, SF1, SF3B2, SF3B3, SFN, SFPQ, SFR1, SFRP1, SFSWAP, SFXN1, SFXN2,
SFXN5, SGK1, SGK3, SGMS1, SGMS2, SGO2, SGPP1, SGPP2, SH2B3, SH3BGRL2, SH3BP4, SH3GL2, SH3GLB1, SH3RF1, SH3TC2, SHANK2, SHANK3, SHMT2, SHOC2, SHROOM1, SHROOM2, SHROOM3, SIAH1, SIDT2, SIK3,
SIKE1, SIN3A, SIPA1L1, SIPA1L2, SIRT1, SIRT7, SKA2, SKI, SKIDA1, SKIL, SKP1, SLAIN1, SLAMF7, SLC11A2, SLC12A6, SLC16A1, SLC16A10, SLC16A14, SLC16A7, SLC16A9, SLC17A7, SLC19A2, SLC1A2, SLC1A5, SLC23A2,
SLC24A2, SLC25A15, SLC25A24, SLC25A28, SLC25A3, SLC25A36, SLC25A37, SLC25A38, SLC25A4, SLC25A43, SLC25A44, SLC25A5, SLC25A6, SLC26A6, SLC29A1, SLC2A1, SLC2A13, SLC2A14, SLC2A4RG, SLC30A6, SLC31A1, SLC33A1, SLC33A2, SLC35A2, SLC35B1,
SLC35B2, SLC35B4, SLC35E1, SLC35F2, SLC35H1, SLC36A4, SLC37A3, SLC38A1, SLC38A10, SLC38A7, SLC39A1, SLC39A14, SLC39A9, SLC41A1, SLC41A2, SLC44A2, SLC44A5, SLC45A3, SLC45A4, SLC46A3, SLC4A2, SLC4A4, SLC4A8, SLC50A1, SLC52A2,
SLC5A3, SLC5A6, SLC61A1, SLC66A3, SLC67A2, SLC6A8, SLC6A9, SLC71A1, SLC7A1, SLC7A11, SLC7A2, SLC9A6, SLCO3A1, SLCO5A1, SLF2, SLIRP, SLITRK2, SLMAP, SLTM, SMAD1, SMAD2, SMAD3, SMAD5, SMAD6, SMAD9,
SMARCA1, SMARCA2, SMARCA5, SMARCAD1, SMARCC1, SMARCD1, SMARCD3, SMC1A, SMC2, SMG5, SMG7, SMIM14, SMIM15, SMIM30, SMIM7, SMOC1, SMU1, SMURF1, SNAPC2, SNAPIN, SNIP1, SNN, SNRNP200, SNRNP27, SNRNP40,
SNRNP48, SNRPD1, SNRPD3, SNTB1, SNU13, SNX12, SNX17, SNX18, SNX19, SNX25, SNX3, SOAT1, SOBP, SOCS1, SOCS4, SOCS7, SOD1, SON, SORL1, SOS1, SOS2, SOX11, SOX5, SP1, SP6,
SP8, SPAG1, SPAG7, SPAG9, SPART, SPATA13, SPATS2, SPATS2L, SPCS3, SPDEF, SPECC1L, SPEN, SPG11, SPIN4, SPINDOC, SPOPL, SPPL2A, SPPL3, SPRING1, SPRTN, SPRY4, SPRYD3, SPTAN1, SPTBN1, SPTLC1,
SPTLC2, SPTSSA, SPTY2D1, SRC, SRCAP, SREBF1, SREK1, SREK1IP1, SRP68, SRP72, SRP9, SRPK2, SRPRA, SRPRB, SRRM1, SRRM2, SRSF1, SRSF11, SRSF2, SRSF3, SRSF6, SRSF7, SRSF8, SS18, SSBP1,
SSBP3, SSR2, SSRP1, SSX2IP, ST3GAL1, ST3GAL2, STAG1, STAM, STARD10, STARD13, STARD3NL, STARD4, STARD7, STAT1, STAT5B, STAU1, STIL, STIM1, STIM2, STK17A, STK25, STK3, STK35, STK38, STK4,
STOX2, STRAP, STRN, STRN3, STT3A, STX16, STX1A, STX5, STX6, SUDS3, SUGP2, SULF2, SULT4A1, SUN1, SUPT5H, SUPT7L, SUPV3L1, SURF4, SUV39H2, SV2A, SVIL, SYAP1, SYNE1, SYNE2, SYNGAP1,
SYNGR3, SYNJ2, SYNJ2BP, SYNRG, SYT1, SYT16, SYT4, SZT2, TAB1, TAB3, TACC1, TACC2, TAF1, TAF4, TAF5L, TAF6, TAF6L, TAF8, TAF9B, TAGAP, TANC2, TANK, TAOK1, TAOK2, TAOK3,
TAPT1, TARDBP, TARS1, TASOR, TASOR2, TASP1, TATDN2, TAX1BP1, TBC1D10B, TBC1D13, TBC1D14, TBC1D23, TBC1D24, TBC1D25, TBC1D30, TBC1D7, TBCC, TBCD, TBCE, TBK1, TBL1XR1, TBPL1, TBX15, TBX3, TCAIM,
TCEAL1, TCF12, TCF19, TCF20, TCF4, TCF7L1, TCIRG1, TCP1, TDG, TEAD1, TEAD3, TECPR1, TENM2, TENM3, TENT4A, TENT4B, TENT5C, TES, TESMIN, TET1, TET2, TEX2, TEX261, TFAP4, TFDP1,
TFDP2, TFE3, TFG, TFIP11, TFRC, TGFB3, TGFBI, TGFBR1, TGFBR3, TGFBRAP1, TGIF2, TGM1, THAP1, THAP2, THAP6, THNSL1, THRAP3, TIAL1, TIAM2, TIFA, TIGAR, TIMM17A, TIMM22, TIMM23B, TIMM50,
TIMMDC1, TIPARP, TJAP1, TJP1, TKT, TLCD1, TLCD4, TLE4, TLK1, TLK2, TLN1, TLR10, TLR4, TM4SF1, TM7SF3, TM9SF2, TM9SF3, TMBIM1, TMBIM4, TMCC1, TMCO1, TMED2, TMED4, TMED7, TMED8,
TMED9, TMEM109, TMEM11, TMEM115, TMEM120B, TMEM131, TMEM131L, TMEM135, TMEM138, TMEM145, TMEM147, TMEM156, TMEM158, TMEM168, TMEM170A, TMEM170B, TMEM18, TMEM181, TMEM183A, TMEM184B, TMEM185B, TMEM192, TMEM209, TMEM214, TMEM219,
TMEM237, TMEM242, TMEM248, TMEM267, TMEM35B, TMEM43, TMEM50A, TMEM50B, TMEM59, TMEM63B, TMEM65, TMEM9, TMF1, TMOD3, TMPO, TMTC1, TMTC2, TMTC3, TMUB2, TMX3, TNFAIP1, TNFAIP2, TNFAIP3, TNFRSF17, TNFSF13B,
TNIK, TNK2, TNKS, TNPO1, TNRC18, TNRC6B, TNRC6C, TNS2, TOB2, TOGARAM1, TOLLIP, TOMM22, TOMM40, TOMM6, TOP2A, TOP2B, TOPBP1, TOPORS, TOR1A, TOR1AIP2, TOR1B, TOR3A, TP53, TP53BP1, TP73,
TPBG, TPD52L2, TPGS2, TPM4, TPPP, TPT1, TPX2, TRA2A, TRA2B, TRAF3, TRAF6, TRAM2, TRAPPC10, TRAPPC13, TRAPPC3, TRAPPC8, TRERF1, TRIB1, TRIM2, TRIM23, TRIM24, TRIM25, TRIM26, TRIM3, TRIM33,
TRIM37, TRIM44, TRIM56, TRIM6, TRIM68, TRIP10, TRIP11, TRIP12, TRIP6, TRIQK, TRIR, TRMT13, TRMT5, TRPM4, TRPM6, TRPM7, TRPS1, TRRAP, TRUB1, TRUB2, TSC1, TSC22D1, TSG101, TSLIG2, TSPAN1,
TSPAN12, TSPAN15, TSPAN5, TSPAN9, TSPYL2, TSPYL4, TTC14, TTC17, TTC4, TTC7B, TTC8, TTC9, TTL, TTLL4, TTPAL, TTYH3, TUBB, TUBD1, TUBE1, TUBGCP3, TUBGCP4, TUBGCP6, TUFM, TULP3, TULP4,
TWSG1, TXLNG, TXN, TXNDC15, TXNDC17, TXNL1, TXNRD1, TYMS, TYRO3, TYW3, U2AF2, UBA1, UBA2, UBA3, UBA52, UBA6, UBAC2, UBAP2, UBAP2L, UBE2B, UBE2D1, UBE2E1, UBE2J1, UBE2K, UBE2L3,
UBE2M, UBE2Q1, UBE2Q2, UBE2R2, UBE2Z, UBE3A, UBE3B, UBE4A, UBE4B, UBFD1, UBL3, UBP1, UBQLN2, UBQLN4, UBR5, UBTD2, UBTF, UBXN8, UCHL1, UCK2, UEVLD, UFD1, UFL1, UFM1, UFSP2,
UGGT1, UGP2, UNC119, UNC119B, UNC50, UNC5B, UNKL, UPF1, UPF2, UQCR10, UQCRB, UQCRC1, UQCRH, URB1, URB2, URI1, URM1, USF2, USF3, USO1, USP1, USP10, USP11, USP13, USP14,
USP15, USP16, USP19, USP21, USP22, USP24, USP3, USP30, USP32, USP34, USP36, USP42, USP46, USP5, USP51, USP53, USP54, USP6NL, USP8, USP9X, USP9Y, USPL1, UTP18, UTP25, UTRN,
UXS1, VAMP4, VAMP7, VAMP8, VANGL1, VAPA, VAPB, VARS1, VASH2, VASP, VAT1, VCP, VDAC1, VDR, VEZT, VIRMA, VLDLR, VMA12, VMA21, VMP1, VNN2, VPS11, VPS13A, VPS13D, VPS18,
VPS35L, VPS45, VPS4B, VPS54, VPS72, VSTM2L, WARS1, WASF1, WASF2, WASF3, WASHC4, WASHC5, WBP1, WBP11, WBP2, WDFY1, WDFY3, WDR1, WDR3, WDR33, WDR43, WDR47, WDR48, WDR5B, WDR6,
WDR76, WDR81, WDR89, WIPF1, WIPF2, WIZ, WNK1, WNK2, WSB1, WTAP, WWC3, WWP2, WWTR1, XBP1, XPNPEP3, XPO1, XPO6, XPOT, XRCC5, XRN1, XRN2, YAP1, YDJC, YIF1B, YIPF3,
YIPF4, YIPF6, YPEL2, YPEL5, YTHDC1, YTHDF1, YTHDF2, YTHDF3, YWHAB, YWHAE, YWHAZ, YY1, ZBED4, ZBED6, ZBED8, ZBTB11, ZBTB18, ZBTB21, ZBTB22, ZBTB33, ZBTB34, ZBTB35, ZBTB38, ZBTB39, ZBTB40,
ZBTB43, ZBTB47, ZBTB49, ZBTB5, ZBTB6, ZBTB7A, ZC3H12C, ZC3H13, ZC3H7B, ZC3HAV1L, ZCCHC17, ZCCHC2, ZCCHC24, ZCCHC3, ZCCHC7, ZCCHC8, ZDHHC12, ZDHHC17, ZDHHC23, ZDHHC3, ZDHHC9, ZER1, ZFAND6, ZFC3H1, ZFHX3,
ZFHX4, ZFP3, ZFP82, ZFP92, ZFR, ZFTA, ZFX, ZFYVE16, ZGRF1, ZHX1, ZHX2, ZKSCAN1, ZKSCAN5, ZKSCAN8, ZMIZ1, ZMPSTE24, ZMYM2, ZMYM3, ZMYM4, ZMYND11, ZMYND8, ZNF121, ZNF134, ZNF142, ZNF148,
ZNF180, ZNF2, ZNF200, ZNF207, ZNF236, ZNF24, ZNF26, ZNF267, ZNF275, ZNF280B, ZNF281, ZNF292, ZNF316, ZNF320, ZNF322, ZNF337, ZNF384, ZNF385A, ZNF398, ZNF410, ZNF426, ZNF428, ZNF431, ZNF436, ZNF443,
ZNF445, ZNF451, ZNF460, ZNF484, ZNF507, ZNF512B, ZNF532, ZNF587, ZNF587B, ZNF592, ZNF609, ZNF618, ZNF622, ZNF623, ZNF638, ZNF639, ZNF644, ZNF646, ZNF654, ZNF655, ZNF664, ZNF670, ZNF678, ZNF680, ZNF687,
ZNF697, ZNF71, ZNF714, ZNF721, ZNF724, ZNF737, ZNF738, ZNF74, ZNF75A, ZNF770, ZNF780A, ZNF791, ZNF845, ZNF865, ZNF891, ZPR1, ZRANB2, ZSCAN25, ZSCAN26, ZSWIM6, ZSWIM8, ZUP1, ZW10, ZXDA, ZYG11A,
ZYG11B, ZZEF1, ZZZ3

Targets supported by HITS-CLIP, PAR-CLIP, RNA-Seq (122):
- ABCA1 (ATP binding cassette subfamily A member 1)
- ABL2 (ABL proto-oncogene 2, non-receptor tyrosine kinase)
- ACSL4 (acyl-CoA synthetase long chain family member 4)
- AGO1 (argonaute RISC component 1)
- AMIGO2 (adhesion molecule with Ig like domain 2)
- ANKIB1 (ankyrin repeat and IBR domain containing 1)
- ANO6 (anoctamin 6)
- ARAP2 (ArfGAP with RhoGAP domain, ankyrin repeat and PH domain 2)
- ATXN1 (ataxin 1)
- BCAR3 (BCAR3 adaptor protein, NSP family member)
- BMAL2 (basic helix-loop-helix ARNT like 2)
- BMP2K (BMP2 inducible kinase)
- BNC2 (basonuclin zinc finger protein 2)
- BNIP2 (BCL2 interacting protein 2)
- BPNT2 (3'(2'), 5'-bisphosphate nucleotidase 2)
- CA12 (carbonic anhydrase 12)
- CAPRIN2 (caprin family member 2)
- CARNMT1 (carnosine N-methyltransferase 1)
- CCN2 (cellular communication network factor 2)
- CCNE2 (cyclin E2)
- CDCP1 (CUB domain containing protein 1)
- CDK17 (cyclin dependent kinase 17)
- CDK19 (cyclin dependent kinase 19)
- CLOCK (clock circadian regulator)
- CNOT11 (CCR4-NOT transcription complex subunit 11)
- CRYBG1 (crystallin beta-gamma domain containing 1)
- CSRNP1 (cysteine and serine rich nuclear protein 1)
- CYTH1 (cytohesin 1)
- DNAJC13 (DnaJ heat shock protein family (Hsp40) member C13)
- DPP9 (dipeptidyl peptidase 9)
- DPYSL2 (dihydropyrimidinase like 2)
- DUSP4 (dual specificity phosphatase 4)
- EEA1 (early endosome antigen 1)
- ELK4 (ETS transcription factor ELK4)
- EPHA2 (EPH receptor A2)
- ETS1 (ETS proto-oncogene 1, transcription factor)
- F2R (coagulation factor II thrombin receptor)
- FGF2 (fibroblast growth factor 2)
- FNDC3A (fibronectin type III domain containing 3A)
- FNDC3B (fibronectin type III domain containing 3B)
- FNIP2 (folliculin interacting protein 2)
- FRMD6 (FERM domain containing 6)
- FRS2 (fibroblast growth factor receptor substrate 2)
- FURIN (furin, paired basic amino acid cleaving enzyme)
- GDA (guanine deaminase)
- GNA11 (G protein subunit alpha 11)
- GPD2 (glycerol-3-phosphate dehydrogenase 2)
- GPSM2 (G protein signaling modulator 2)
- HIVEP1 (HIVEP zinc finger 1)
- IFI44L (interferon induced protein 44 like)
- IL6ST (interleukin 6 cytokine family signal transducer)
- ITGA2 (integrin subunit alpha 2)
- ITGA4 (integrin subunit alpha 4)
- ITPRIP (inositol 1,4,5-trisphosphate receptor interacting protein)
- JAK1 (Janus kinase 1)
- JUNB (JunB proto-oncogene, AP-1 transcription factor subunit)
- KATNAL1 (katanin catalytic subunit A1 like 1)
- KLF2 (KLF transcription factor 2)
- KLF6 (KLF transcription factor 6)
- KLF7 (KLF transcription factor 7)
- M6PR (mannose-6-phosphate receptor, cation dependent)
- MAP3K2 (mitogen-activated protein kinase kinase kinase 2)
- MAPRE1 (microtubule associated protein RP/EB family member 1)
- MECOM (MDS1 and EVI1 complex locus)
- MYL12B (myosin light chain 12B)
- NEDD9 (neural precursor cell expressed, developmentally down-regulated 9)
- NEFH (neurofilament heavy chain)
- NFATC2 (nuclear factor of activated T cells 2)
- NR1D1 (nuclear receptor subfamily 1 group D member 1)
- NRP1 (neuropilin 1)
- OSTM1 (osteoclastogenesis associated transmembrane protein 1)
- PACS1 (phosphofurin acidic cluster sorting protein 1)
- PBK (PDZ binding kinase)
- PFKP (phosphofructokinase, platelet)
- PGM2L1 (phosphoglucomutase 2 like 1)
- PHLPP2 (PH domain and leucine rich repeat protein phosphatase 2)
- PHTF2 (putative homeodomain transcription factor 2)
- PKN2 (protein kinase N2)
- PLAU (plasminogen activator, urokinase)
- PLEKHA3 (pleckstrin homology domain containing A3)
- POLR3G (RNA polymerase III subunit G)
- PRNP (prion protein (Kanno blood group))
- PTGFRN (prostaglandin F2 receptor inhibitor)
- PTPRJ (protein tyrosine phosphatase receptor type J)
- RAB8B (RAB8B, member RAS oncogene family)
- RAPGEF2 (Rap guanine nucleotide exchange factor 2)
- ROCK2 (Rho associated coiled-coil containing protein kinase 2)
- RPS6KA4 (ribosomal protein S6 kinase A4)
- RRM2 (ribonucleotide reductase regulatory subunit M2)
- SACS (sacsin molecular chaperone)
- SEMA4B (semaphorin 4B)
- SEPTIN2 (septin 2)
- SINHCAF (SIN3-HDAC complex associated factor)
- SLC26A2 (solute carrier family 26 member 2)
- SLC2A3 (solute carrier family 2 member 3)
- SLC30A1 (solute carrier family 30 member 1)
- SLC36A1 (solute carrier family 36 member 1)
- SLC39A6 (solute carrier family 39 member 6)
- SMAD7 (SMAD family member 7)
- SNAI2 (snail family transcriptional repressor 2)
- SOCS6 (suppressor of cytokine signaling 6)
- SPRED1 (sprouty related EVH1 domain containing 1)
- SQSTM1 (sequestosome 1)
- SRGAP1 (SLIT-ROBO Rho GTPase activating protein 1)
- STBD1 (starch binding domain 1)
- STK17B (serine/threonine kinase 17b)
- SUCO (SUN domain containing ossification factor)
- TBC1D2 (TBC1 domain family member 2)
- TGM2 (transglutaminase 2)
- TGOLN2 (trans-golgi network protein 2)
- THBS1 (thrombospondin 1)
- TMBIM6 (transmembrane BAX inhibitor motif containing 6)
- TMEM14A (transmembrane protein 14A)
- TMEM245 (transmembrane protein 245)
- TMEM9B (TMEM9 domain family member B)
- TSKU (tsukushi, small leucine rich proteoglycan)
- TWF1 (twinfilin actin binding protein 1)
- TXLNA (taxilin alpha)
- UBAP1 (ubiquitin associated protein 1)

microRNA: hsa-miR-17-5p
